Gene set: Variola virus hypothetical protein (gene: A52R)
Species: Homo sapiens
Database: Enrichr library Virus-Host PPI P-HIPSTer 2020
Set type: human proteins that interact, or are predicted to interact, with a virus or viral protein
Resource: http://phipster.org/

Genes (21):
- APP (amyloid beta precursor protein)
- YWHAZ (tyrosine 3-monooxygenase/tryptophan 5-monooxygenase activation protein zeta)
- ATM (ATM serine/threonine kinase)
- YWHAQ (tyrosine 3-monooxygenase/tryptophan 5-monooxygenase activation protein theta)
- GRB2 (growth factor receptor bound protein 2)
- SFN (stratifin)
- BRCA1 (BRCA1 DNA repair associated)
- YWHAH (tyrosine 3-monooxygenase/tryptophan 5-monooxygenase activation protein eta)
- YWHAE (tyrosine 3-monooxygenase/tryptophan 5-monooxygenase activation protein epsilon)
- BAG3 (BAG cochaperone 3)
- STAT1 (signal transducer and activator of transcription 1)
- EP300 (EP300 lysine acetyltransferase)
- CUL3 (cullin 3)
- STAT3 (signal transducer and activator of transcription 3)
- TRIM28 (tripartite motif containing 28)
- YWHAB (tyrosine 3-monooxygenase/tryptophan 5-monooxygenase activation protein beta)
- RB1 (RB transcriptional corepressor 1)
- YWHAG (tyrosine 3-monooxygenase/tryptophan 5-monooxygenase activation protein gamma)
- RBL1 (RB transcriptional corepressor like 1)
- SRC (SRC proto-oncogene, non-receptor tyrosine kinase)
- RBL2 (RB transcriptional corepressor like 2)
